microRNA set: GO0000228 nuclear chromosome
Species: Mus musculus
Database: miEAA, miRWalk GO mature

microRNAs (4):
mmu-miR-9-5p, mmu-miR-297a-5p, mmu-miR-124-3p, mmu-miR-196a-5p
